# decubitus ulcer

Organism: Caenorhabditis elegans
Source: Alliance of Genome Resources disease annotations
Evidence codes: IEA electronic annotation

A chronic ulcer of skin where the ulcer is an ulceration of tissue deprived of adequate blood supply by prolonged pressure.

Associated genes (5):
- hif-1 (Hypoxia-inducible factor 1;PAS domain-containing protein): marker via orthology, IEA based on Hif1a (Rno)
- let-756 (Protein let-756): marker via orthology, IEA based on Fgf2 (Rno)
- ver-1 (Protein ver-1): marker via orthology, IEA based on KDR (Hsa)
- ver-3 (Tyrosine-protein kinase receptor ver-3): marker via orthology, IEA based on KDR (Hsa)
- ver-4 (Tyrosine-protein kinase receptor ver-4): marker via orthology, IEA based on KDR (Hsa)

Identifier: DOID:8717
Synonyms: Bedsore; bed sore; Bedsores; bed sores; decubitus (pressure) ulcer; decubitus ulcer any site
Parent terms: is a chronic ulcer of skin
